Organism: Homo sapiens
Source: miEAA, GO Annotations indirect mature

microRNAs (184):
hsa-miR-5089-5p hsa-miR-8073 hsa-miR-372-5p hsa-miR-4753-3p hsa-miR-5007-3p hsa-miR-31-5p hsa-miR-6809-3p hsa-miR-302d-3p hsa-miR-526b-5p hsa-miR-6805-3p hsa-miR-6879-5p hsa-miR-1267 hsa-miR-3616-3p hsa-miR-4708-5p hsa-miR-200c-5p hsa-miR-3155a hsa-miR-500b-3p hsa-miR-34c-5p hsa-miR-6769b-5p hsa-miR-7843-5p hsa-miR-3922-3p hsa-miR-520b-3p hsa-miR-5698 hsa-miR-4422 hsa-miR-767-3p
hsa-miR-633 hsa-miR-1253 hsa-miR-512-3p hsa-miR-6832-3p hsa-miR-4325 hsa-miR-449b-5p hsa-miR-6873-5p hsa-miR-6505-3p hsa-miR-1233-5p hsa-miR-30c-1-3p hsa-miR-766-3p hsa-miR-4524a-3p hsa-miR-548e-5p hsa-miR-7158-3p hsa-miR-34a-5p hsa-miR-6778-3p hsa-miR-9500 hsa-miR-143-3p hsa-miR-106a-5p hsa-miR-1179 hsa-miR-4312 hsa-miR-4659a-3p hsa-miR-6734-3p hsa-miR-507 hsa-miR-550a-3p
hsa-miR-367-5p hsa-miR-143-5p hsa-miR-6878-3p hsa-miR-6735-5p hsa-miR-122-5p hsa-miR-484 hsa-miR-504-3p hsa-miR-302e hsa-miR-6758-3p hsa-miR-6778-5p hsa-miR-6499-3p hsa-miR-215-5p hsa-miR-4714-5p hsa-miR-1295b-5p hsa-miR-6744-3p hsa-miR-3622b-5p hsa-miR-6501-5p hsa-miR-3941 hsa-miR-5190 hsa-miR-302b-3p hsa-miR-6855-5p hsa-miR-6890-5p hsa-miR-654-5p hsa-miR-4755-5p hsa-miR-92a-2-5p
hsa-miR-520d-3p hsa-miR-4310 hsa-miR-6769a-5p hsa-miR-4291 hsa-miR-6828-3p hsa-miR-449a hsa-miR-4757-5p hsa-miR-362-3p hsa-miR-3176 hsa-miR-212-5p hsa-miR-4632-5p hsa-miR-3155b hsa-miR-6794-3p hsa-miR-372-3p hsa-miR-371b-5p hsa-miR-30c-2-3p hsa-miR-4423-5p hsa-miR-8085 hsa-miR-541-3p hsa-miR-150-5p hsa-miR-514a-5p hsa-miR-7157-5p hsa-miR-493-5p hsa-miR-6871-5p hsa-miR-20b-5p
hsa-miR-3938 hsa-miR-6747-3p hsa-miR-302c-3p hsa-miR-520e-3p hsa-miR-1279 hsa-miR-6514-5p hsa-miR-520c-3p hsa-miR-211-5p hsa-miR-192-5p hsa-miR-4639-3p hsa-miR-302a-5p hsa-miR-17-5p hsa-miR-616-5p hsa-miR-6835-3p hsa-miR-4699-5p hsa-miR-520a-3p hsa-miR-6878-5p hsa-miR-6788-5p hsa-miR-4436b-3p hsa-miR-6801-5p hsa-miR-136-5p hsa-miR-221-5p hsa-miR-6832-5p hsa-miR-16-5p hsa-miR-8055
hsa-miR-329-3p hsa-miR-203b-3p hsa-miR-197-3p hsa-miR-3664-5p hsa-miR-5587-5p hsa-miR-9-3p hsa-miR-100-3p hsa-miR-3135b hsa-miR-20a-5p hsa-miR-4659b-3p hsa-miR-338-5p hsa-miR-302a-3p hsa-miR-520g-3p hsa-miR-129-5p hsa-miR-373-3p hsa-miR-371a-5p hsa-miR-5006-3p hsa-miR-3652 hsa-miR-93-5p hsa-miR-1912-3p hsa-miR-744-3p hsa-miR-7106-3p hsa-miR-4456 hsa-miR-557 hsa-miR-520h
hsa-miR-373-5p hsa-miR-6088 hsa-miR-603 hsa-miR-4768-5p hsa-miR-7973 hsa-miR-6728-3p hsa-miR-526b-3p hsa-miR-8082 hsa-miR-4770 hsa-miR-186-3p hsa-miR-3170 hsa-miR-5693 hsa-miR-4797-5p hsa-miR-6833-3p hsa-miR-4534 hsa-miR-106b-5p hsa-miR-6731-5p hsa-miR-6875-3p hsa-miR-7703 hsa-miR-7705 hsa-miR-519d-3p hsa-miR-1180-5p hsa-miR-7114-3p hsa-miR-8485 hsa-miR-4282
hsa-miR-6513-3p hsa-miR-204-5p hsa-miR-617 hsa-miR-4430 hsa-miR-4653-3p hsa-miR-623 hsa-miR-1224-3p hsa-miR-4786-5p hsa-miR-550b-3p

microRNA set: RNA decapping (GO:0110154)
